Organism: Homo sapiens
Source: miEAA, miRPathDB Reactome mature

microRNAs (28):
- hsa-miR-3666
- hsa-miR-302a-5p
- hsa-miR-585-3p
- hsa-miR-4632-3p
- hsa-miR-550a-3p
- hsa-miR-548b-3p
- hsa-miR-9-3p
- hsa-miR-301b-3p
- hsa-miR-454-3p
- hsa-miR-503-5p
- hsa-miR-1268a
- hsa-miR-7109-3p
- hsa-miR-152-3p
- hsa-miR-622
- hsa-miR-376c-3p
- hsa-miR-6826-5p
- hsa-miR-1268b
- hsa-miR-143-3p
- hsa-miR-126-3p
- hsa-miR-4295
- hsa-miR-200c-3p
- hsa-miR-218-1-3p
- hsa-miR-433-3p
- hsa-miR-301a-3p
- hsa-miR-200b-3p
- hsa-miR-130a-3p
- hsa-miR-4643
- hsa-miR-429

microRNA set: Signaling by Insulin receptor
